IL13RA1
Homo sapiens, Harmonizome dataset Pathway Commons Protein-Protein Interactions

interleukin 13 receptor, alpha 1. The protein encoded by this gene is a subunit of the interleukin 13 receptor. This subunit forms a receptor complex with IL4 receptor alpha, a subunit shared by IL13 and IL4 receptors. This subunit serves as a primary IL13-binding subunit of the IL13 receptor, and may also be a component of IL4 receptors. This protein has been shown to bind tyrosine kinase TYK2, and thus may mediate the signaling processes that lead to the activation of JAK1, STAT3 and STAT6 induced by IL13 and IL4. [provided by RefSeq, Jul 2008] (NCBI Entrez Gene Database, 3597)

Link: http://www.ncbi.nlm.nih.gov/gene/3597
Set type: interacting protein
Association: protein-protein associations from low-throughput or high-throughput protein-protein interaction data
Measurement: association by data aggregation

Genes (21):
- IFT54 (intraflagellar transport 54)
- SOS2 (SOS Ras/Rho guanine nucleotide exchange factor 2)
- IL13 (interleukin 13)
- UBC (ubiquitin C)
- SLA2 (Src like adaptor 2)
- PIK3CA (phosphatidylinositol-4,5-bisphosphate 3-kinase catalytic subunit alpha)
- IRS2 (insulin receptor substrate 2)
- DLG4 (discs large MAGUK scaffold protein 4)
- TYK2 (tyrosine kinase 2)
- SOS1 (SOS Ras/Rac guanine nucleotide exchange factor 1)
- SOCS1 (suppressor of cytokine signaling 1)
- TMEM39B (transmembrane protein 39B)
- PIK3CB (phosphatidylinositol-4,5-bisphosphate 3-kinase catalytic subunit beta)
- SHC1 (SHC adaptor protein 1)
- ELAVL1 (ELAV like RNA binding protein 1)
- STAT6 (signal transducer and activator of transcription 6)
- IL4 (interleukin 4)
- IRS1 (insulin receptor substrate 1)
- IL4R (interleukin 4 receptor)
- JAK3 (Janus kinase 3)
- IL2RG (interleukin 2 receptor subunit gamma)
